skin development
Xenopus tropicalis, Gene Ontology annotations

The process whose specific outcome is the progression of the skin over time, from its formation to the mature structure. The skin is the external membranous integument of an animal. In vertebrates the skin generally consists of two layers, an outer nonsensitive and nonvascular epidermis (cuticle or skarfskin) composed of cells which are constantly growing and multiplying in the deeper, and being thrown off in the superficial layers, as well as an inner vascular dermis (cutis, corium or true skin) composed mostly of connective tissue.

Identifier: GO:0043588
Synonyms: animal skin development
Parent terms: is a animal organ development
Child terms with annotated genes: keratinocyte differentiation (23)
Aspect: biological process
Evidence codes: IBA biological aspect of ancestor

Genes annotated directly (3):
- col1a1 (collagen, type I, alpha 1): involved in, IBA
- col1a2 (collagen type I alpha 2): involved in, IBA
- col3a1 (collagen, type III, alpha 1 (Ehlers-Danlos syndrome type IV, autosomal dominant)): involved in, IBA

Further genes annotated to more specific terms (23):
- bpil.2 (bactericidal permeability increasing protein like gene 2)
- casp3.2 (caspase 3, gene 2)
- kdf1 (keratinocyte differentiation factor 1)
- krt59 (keratin 59)
- krt61 (keratin 61)
- krt62 (keratin 62)
- krt6b (keratin 6B)
- krt7 (keratin 7)
- krt78 (keratin 78, gene 1)
- krt78.2 (keratin 78, gene 2)
- krt78.3 (keratin 78, gene 3)
- krt78.4 (keratin 78, gene 4)
- krt78.5 (keratin 78, gene 5)
- krt78.6 (keratin 78, gene 6)
- krt78.7 (keratin 78, gene 7)
- krt78.9 (keratin 78, gene 9)
- krt8.2 (keratin 8)
- krt80 (keratin 80, type II)
- LOC105946148 (keratin, type II cytoskeletal I)
- tgm1 (transglutaminase 1)
- tgm3l.2 (transglutaminase 3 like, gene 2)
- tgm3l.7 (transglutaminase 3 like, gene 7)
- tgm6 (transglutaminase 6)
